# female meiotic nuclear division

Organism: Sus scrofa
Source: Gene Ontology annotations
Aspect: biological process
Evidence codes: IDA direct assay; IEA electronic annotation

A cell cycle process by which the cell nucleus divides as part of a meiotic cell cycle in the female germline.

Genes annotated directly (3):
- MARF1 (meiosis regulator and mRNA stability factor 1): involved in, IEA
- TOP2A (DNA topoisomerase II alpha): involved in, IEA
- WEE2 (WEE2 oocyte meiosis inhibiting kinase): involved in, IDA PMID:19633431; IDA PMID:21123961; IEA

Further genes annotated to more specific terms (15):
- MEIOB (meiosis specific with OB-fold)
- MEIOC (meiosis specific with coiled-coil domain)
- SKA3 (spindle and kinetochore associated complex subunit 3)
- DCAF13 (DDB1 and CUL4 associated factor 13)
- MEIKIN (meiotic kinetochore factor)
- SKA1 (spindle and kinetochore associated complex subunit 1)
- SPIRE2 (spire type actin nucleation factor 2)
- ORC4 (origin recognition complex subunit 4)
- SKA2 (spindle and kinetochore associated complex subunit 2)
- DMC1 (DNA meiotic recombinase 1)
- NDC80 (NDC80 kinetochore complex component)
- SPIRE1 (spire type actin nucleation factor 1)
- MASTL (microtubule associated serine/threonine kinase like)
- RHOA (ras homolog family member A)
- HSF2BP (heat shock transcription factor 2 binding protein)

Identifier: GO:0007143
Parent terms: is a meiotic nuclear division; part of female gamete generation
Child terms with annotated genes: spindle assembly involved in female meiosis (5); female meiosis I (5); female meiosis II (1); female meiosis chromosome segregation (1); polar body extrusion after meiotic divisions (4)
